Gene set: vascular process in circulatory system
Species: Homo sapiens
Database: Harmonizome dataset GO Biological Process Annotations 2023
Description: A circulatory process that occurs at the level of the vasculature. (Gene Ontology, GO_0003018)
Link: http://amigo.geneontology.org/amigo/term/GO_0003018
Set type: biological process
Association: gene-biological process associations from curated gene annotations
Measurement: association by literature curation

Genes (13):
ROCK1, ROCK2, AGTR1, NPPB, ADCY6, SCPEP1, ACE, GCLM, ACE2, NPR1, NOS3, ITGB1BP1, GCLC
